# embryonic germ cell

Organism: Homo sapiens
Source: Harmonizome dataset TISSUES Text-mining Tissue Protein Expression Evidence Scores
Set type: tissue
Association: protein-tissue associations from automated text-mining of biomedical literature
Measurement: association by text-mining

At the early fetal stage of development, the cells that later give rise to sperm or eggs cells. These cells are pluripotent. (BRENDA Tissue and Enzyme Source Ontology, BTO_0005319)

Genes (127):
DPPA3, DHX38, DPPA5, RBM26, NANOG, DAZL, MCM9, STRA8, ZGLP1, ARID4B, MED7, DMRTA2, BFSP1, IGF2R, PHLDB1, POU5F1, SPANXA2, SPANXA1, POU5F1B, FUT4, PIWIL1, KDM3B, ATF7IP, ESPL1, PRMT7,
ASF1A, KITLG, JMJD1C, DND1, LEFTY2, NFATC2IP, DPPA2, TET3, EHMT2, DMRT1, ALPG, ALPL, ALPP, BCL9L, CYP26B1, PINX1, EHD2, SOX17, PUM2, PIWIL4, MAD2L1P1, IPO7, TET1, MAD2L1, RETREG1,
ACVR1B, PRDM14, NANOS2, MFRP, CYP26A1, CRIPTO, RD3, CCNG1, LEFTY1, TBX4, SYCP1, SPRY4, ZBTB16, ACVR2B, ESRRB, CUL5, SOX2, PRMT5, DDX4, GATA4, FOXA2, UROS, CDKN2D, SYCP3, STAU1,
ZIC1, TET2, BAK1, EED, EHMT1, MAGEA4, SALL1, SNRPN, FGF4, FGF2, BMP4, SOX1, ACTA2, DNMT3B, OPA1, ACVR2A, CRYAA, MACROH2A1, SALL4, FOXD3, MCM2, NOG, HAND1, SIX3, DNMT3A,
SRY, CCNE1, PDXK, CDKN1C, AURKA, IGF2, PTEN, AKT1, EZH2, MED28, GAS6, MCM7, FGF9, XPA, SOX9, MIXL1, NECTIN1, WT1, SFRP1, MC1R, H3-7, RNF25, H3-3B, H3-3A, GATA6,
THRB, ITGA6
